HER-2 positive breast cancer
Homo sapiens, DisGeNET, all sources

UMLS: C1699634
Class: Neoplastic Process

Score 0.1 to 0.3 (1):
- ERBB2 (erb-b2 receptor tyrosine kinase 2)

Score below 0.1, mostly text-mined (17):
BCL2, ESR1, ALDH1A3, CCK, EGFR, MTOR, GDF2, IGF1R, KRT19, EPCAM, PCNA, PGR, RPS6, SRY, VEGFA, MTDH, MALAT1
